# abnormal urothelium morphology

Organism: Rattus norvegicus
Source: Rat Genome Database, Mammalian Phenotype annotations

any structural anomaly of the epithelial lining of the lumen of the organs of the urinary tract

Genes whose perturbation gives this phenotype (1):
- Ahr (aryl hydrocarbon receptor): PMID:23859880

Identifier: MP:0003630
Parent terms: is a abnormal renal/urinary system morphology
